microRNA set: GO0032924 activin receptor signaling pathway
Species: Mus musculus
Database: miEAA, miRWalk GO mature

microRNAs (22):
- mmu-let-7b-5p
- mmu-miR-136-5p
- mmu-miR-140-5p
- mmu-miR-145a-5p
- mmu-miR-149-5p
- mmu-miR-15a-5p
- mmu-miR-17-5p
- mmu-miR-181a-5p
- mmu-miR-18a-5p
- mmu-miR-19b-3p
- mmu-miR-210-3p
- mmu-miR-23b-3p
- mmu-miR-24-3p
- mmu-miR-27b-3p
- mmu-miR-29b-3p
- mmu-miR-301b-3p
- mmu-miR-324-3p
- mmu-miR-340-5p
- mmu-miR-455-3p
- mmu-miR-503-5p
- mmu-miR-541-5p
- mmu-miR-7b-5p
